# Memory, Short-Term

Organism: Homo sapiens
Source: Harmonizome dataset HuGE Navigator Gene-Phenotype Associations
Set type: phenotype
Association: gene-phenotype associations by automated GWAS curation
Measurement: genetic association by text-mining

Remembrance of information for a few seconds to hours. (Experimental Factor Ontology, EFO_0004335)

Genes (83):
- ACE (angiotensin I converting enzyme)
- ADA (adenosine deaminase)
- ADORA2A (adenosine A2a receptor)
- AKAP5 (A-kinase anchoring protein 5)
- AKT1 (AKT serine/threonine kinase 1)
- ANKK1 (ankyrin repeat and kinase domain containing 1)
- APOE (apolipoprotein E)
- BDNF (brain derived neurotrophic factor)
- CACNA1C (calcium voltage-gated channel subunit alpha1 C)
- CCL2 (C-C motif chemokine ligand 2)
- CCL3 (C-C motif chemokine ligand 3)
- CDH13 (cadherin 13)
- CHMP2B (charged multivesicular body protein 2B)
- CHRNA4 (cholinergic receptor nicotinic alpha 4 subunit)
- CHRNA5 (cholinergic receptor nicotinic alpha 5 subunit)
- CHST8 (carbohydrate sulfotransferase 8)
- CNR1 (cannabinoid receptor 1)
- COMT (catechol-O-methyltransferase)
- CREB1 (cAMP responsive element binding protein 1)
- CYP2D6 (cytochrome P450 family 2 subfamily D member 6 (gene/pseudogene))
- DAO (D-amino acid oxidase)
- DAOA (D-amino acid oxidase activator)
- DBH (dopamine beta-hydroxylase)
- DISC1 (DISC1 scaffold protein)
- DLG4 (discs large MAGUK scaffold protein 4)
- DNAAF4 (dynein axonemal assembly factor 4)
- DRD1 (dopamine receptor D1)
- DRD2 (dopamine receptor D2)
- DRD3 (dopamine receptor D3)
- DRD4 (dopamine receptor D4)
- DRD5 (dopamine receptor D5)
- DTNBP1 (dystrobrevin binding protein 1)
- EHF (ETS homologous factor)
- ERBB4 (erb-b2 receptor tyrosine kinase 4)
- FMR1 (fragile X messenger ribonucleoprotein 1)
- GBA1 (glucosylceramidase beta 1)
- GPR137B (G protein-coupled receptor 137B)
- GRIN2B (glutamate ionotropic receptor NMDA type subunit 2B)
- GRM3 (glutamate metabotropic receptor 3)
- HPS4 (HPS4 biogenesis of lysosomal organelles complex 3 subunit 2)
- HTR1A (5-hydroxytryptamine receptor 1A)
- HTR2A (5-hydroxytryptamine receptor 2A)
- HTR2C (5-hydroxytryptamine receptor 2C)
- IL1A (interleukin 1 alpha)
- IL1B (interleukin 1 beta)
- KCNH2 (potassium voltage-gated channel subfamily H member 2)
- LIF (LIF interleukin 6 family cytokine)
- LMX1A (LIM homeobox transcription factor 1 alpha)
- MAOA (monoamine oxidase A)
- MAPK8IP2 (mitogen-activated protein kinase 8 interacting protein 2)
- MIR137 (microRNA 137)
- MIR137HG (MIR137 host gene)
- NET1 (neuroepithelial cell transforming 1)
- NOS1 (nitric oxide synthase 1)
- NOS1AP (nitric oxide synthase 1 adaptor protein)
- NR3C1 (nuclear receptor subfamily 3 group C member 1)
- NRG1 (neuregulin 1)
- NRGN (neurogranin)
- NTSR1 (neurotensin receptor 1)
- OPRM1 (opioid receptor mu 1)
- OXTR (oxytocin receptor)
- PER3 (period circadian regulator 3)
- PPP1R1B (protein phosphatase 1 regulatory inhibitor subunit 1B)
- PRNP (prion protein (Kanno blood group))
- PRODH (proline dehydrogenase 1)
- RELN (reelin)
- RGS4 (regulator of G protein signaling 4)
- S100B (S100 calcium binding protein B)
- SCN1A (sodium voltage-gated channel alpha subunit 1)
- SHANK1 (SH3 and multiple ankyrin repeat domains 1)
- SHANK2 (SH3 and multiple ankyrin repeat domains 2)
- SHANK3 (SH3 and multiple ankyrin repeat domains 3)
- SLC1A2 (solute carrier family 1 member 2)
- SLC26A9 (solute carrier family 26 member 9)
- SLC6A2 (solute carrier family 6 member 2)
- SLC6A3 (solute carrier family 6 member 3)
- SLC6A4 (solute carrier family 6 member 4)
- SNAP25 (synaptosome associated protein 25)
- STAC (SH3 and cysteine rich domain)
- TENT5A (terminal nucleotidyltransferase 5A)
- TPH2 (tryptophan hydroxylase 2)
- WWC1 (WW and C2 domain containing 1)
- ZNF804A (zinc finger protein 804A)
